leukocyte migration
Macaca mulatta, Gene Ontology annotations

The movement of a leukocyte within or between different tissues and organs of the body.

Identifier: GO:0050900
Synonyms: immune cell migration; immune cell trafficking; leucocyte migration; leucocyte trafficking; leukocyte trafficking
Parent terms: is a immune system process; is a cell migration
Child terms with annotated genes: leukocyte migration involved in immune response (1); leukocyte migration involved in inflammatory response (9); leukocyte chemotaxis (85); cellular extravasation (28); diapedesis (2); mononuclear cell migration (61); myeloid leukocyte migration (79)
Aspect: biological process
Evidence codes: IBA biological aspect of ancestor; IEA electronic annotation

Genes annotated directly (2):
- AIMP1 (aminoacyl tRNA synthetase complex interacting multifunctional protein 1): involved in, IBA; IEA
- ITGB7 (integrin subunit beta 7): involved in, IEA; IBA

Genes annotated directly: involved in, IEA (13):
- FOXJ1 (forkhead box J1)
- ADD2 (adducin 2)
- HCK (HCK proto-oncogene, Src family tyrosine kinase)
- ICAM1 (intercellular adhesion molecule 1)
- JAM3 (junctional adhesion molecule 3)
- MSN (moesin)
- F2RL1 (F2R like trypsin receptor 1)
- F11R (F11 receptor)
- LYN (LYN proto-oncogene, Src family tyrosine kinase)
- ROCK1 (Rho associated coiled-coil containing protein kinase 1)
- SELL (selectin L)
- SELPLG (selectin P ligand)
- ITGA4 (integrin subunit alpha 4)

Genes annotated directly: involved in, IBA (4):
ITGA7 ITGA6 ANKRD22 ITGA3

Further genes annotated to more specific terms (125):
A0A5F7Z9Q7 ADGRE2 ALOX5 ANXA1 ARTN AZU1 CADM1 CALCA CCL1 CCL11 CCL13 CCL16 CCL19 CCL2 CCL21 CCL22 CCL25 CCL26 CCL27 CCL28 CCL3 CCL4L1 CCL5 CCL7 CCL8
CCR1 CCR2 CCR6 CCR7 CD209 CD300H CD99 CH25H CORO1C CRTAM CTSG CX3CL1 CX3CR1 CXADR CXCL10 CXCL11 CXCL13 CXCL16 CXCL17 CXCL6 CXCL8 CXCL9 CXCR1 CXCR2 CYP7B1
DAPK2 DPEP1 EDN2 EDN3 EDNRB ELANE EMP2 EPS8 FER FFAR2 FLT1 GAS6 GATA3 GBF1 GCNT1 GNAI1 GOLPH3 GP2 GPR15 GPR183 GPR25 GPR35 HSD3B7 ICAM2 IL17A
IL17RC IRAK4 ITGAL ITGB1 ITGB2 JAGN1 JAM2 JAML KIT LGALS3 LOC100430627 LOC106995376 LOC701946 MADCAM1 MDK MSMP NINJ1 PDGFB PECAM1 PF4 PF4V1 PIK3CA PIKFYVE PLEC PODXL2
PPBP PPIA PPIB PTN PTPRO S100A8 S100A9 S1PR1 SBDS SCG2 SELE SELP SLC12A2 SYK TAFA4 TBX21 TNF TNFSF11 TREM1 TRPM4 UMOD VCAM1 WDR1 WNK1 XG
